GO0035189 rb e2f complex
Homo sapiens, miEAA, miRWalk GO mature

microRNAs (40):
- hsa-let-7a-5p
- hsa-miR-1-3p
- hsa-miR-100-5p
- hsa-miR-106a-5p
- hsa-miR-106b-5p
- hsa-miR-10a-5p
- hsa-miR-1226-3p
- hsa-miR-124-3p
- hsa-miR-125b-5p
- hsa-miR-126-3p
- hsa-miR-130b-3p
- hsa-miR-132-3p
- hsa-miR-138-5p
- hsa-miR-149-3p
- hsa-miR-149-5p
- hsa-miR-17-3p
- hsa-miR-17-5p
- hsa-miR-181b-5p
- hsa-miR-192-5p
- hsa-miR-193a-5p
- hsa-miR-193b-3p
- hsa-miR-205-5p
- hsa-miR-20a-5p
- hsa-miR-21-5p
- hsa-miR-212-3p
- hsa-miR-215-5p
- hsa-miR-223-3p
- hsa-miR-23b-3p
- hsa-miR-24-3p
- hsa-miR-26a-5p
- hsa-miR-330-3p
- hsa-miR-331-3p
- hsa-miR-335-5p
- hsa-miR-34a-5p
- hsa-miR-362-3p
- hsa-miR-675-5p
- hsa-miR-744-5p
- hsa-miR-93-5p
- hsa-miR-98-5p
- hsa-miR-99a-5p
